Disease: neurodevelopmental disorder with dysmorphic facies and distal limb anomalies
Species: Danio rerio
Database: Alliance of Genome Resources disease annotations
Description: An autosomal dominant intellectual developmental disorder characterized by developmental delay, intellectual disability, speech delay, postnatal microcephaly, and dysmorphic features that has material basis in heterozygous mutation in the BPTF gene on chromosome 17q24.2.
Identifier: DOID:0070514
Synonyms: NEDDFL
Parent terms: is a autosomal dominant intellectual developmental disorder
Evidence codes: IEA electronic annotation

Associated genes (1):
- bptf (bromodomain PHD finger transcription factor): implicated via orthology, IEA based on BPTF (Hsa), Bptf (Mmu)
